REPIN1 (replication initiator 1)
Homo sapiens, ChEA3 tissue library, breast

Content: genes co-expressed with the factor in samples of this tissue

Co-expressed genes (300):
SLC4A2, FASTK, RUSF1, WDR24, CTBP1, INTS1, PIGQ, ZNF316, AMDHD2, WBP1, CAMSAP3, IRF2BP1, ZNF865, FIZ1, ZNF768, ZNF213, MAP3K11, ZNF467, PFKL, PAK4, TNRC18, SIX5, RAB11FIP3, NECTIN2, RAB40C,
NUMA1, LRCH4, RHOT2, CACFD1, GPS1, PTOV1, PLEKHH3, PWWP2B, MGRN1, PYGO2, RNF31, SAMD10, LZTS2, FBXW5, FAAP100, ZBTB7B, OBSL1, PGAP6, ANAPC2, CLCN7, ROGDI, FBXL19, ZNF282, DGKZ, SLC25A10,
MED25, AGAP3, CUL7, ACTR1B, POLRMT, NR2F6, TELO2, BTBD2, ATP6V0E2, FBRSL1, PRXL2B, SCAF1, TBC1D10B, CAPN15, FAAH, ZC3H3, ZNF205, LRP3, FAM234A, ZNF775, PCNX3, GAA, METTL25B, CRIP2, GRK2,
ADGRL1, TJP3, NPDC1, EHMT2, EDC4, PPP1R37, ZMIZ2, BRF1, TAF1C, DUS1L, PACS2, TAF6L, PCED1A, SGSH, PPP1R16A, INPPL1, WDR6, LTBP3, TSC2, RFNG, RGL2, SNAPC4, NCOR2, ZNF862, STRN4,
TMEM259, SLC2A4RG, CTDSP1, PRR12, SPPL2B, TAF6, FKBP8, CFAP410, PIP5K1C, MAU2, SLC26A1, ZER1, STK11, LRRC45, IRX3, RHBDF1, MIB2, SLC12A7, SAMD1, MTA1, ZNF444, DMPK, ATP13A1, TP53I11, MACROD1,
SCAP, SSBP4, GPR137, GRAMD1A, EML3, USP21, FBXO46, ATN1, ZFTRAF1, GPAA1, RING1, CABIN1, CPLX1, PKD1P1, TRAPPC14, DPP7, TYK2, FZR1, ABHD17A, USP19, FBXW4, WFS1, KCTD13, SH3GLB2, HSF1,
HMG20B, NOXA1, ARHGEF10L, SREBF1, IDUA, ADCY6, VPS51, E4F1, SBNO2, AP1G2, TNK2, TP53I13, AC138969.4, ARVCF, P4HTM, APBB3, TMEM129, ZNF777, TRMT2A, SGSM2, IFT140, DGKQ, MARCKSL1, NHSL3, SLC25A29,
ATP13A2, CYBC1, MZF1, DTX3, SLC38A10, FCSK, SNRNP70, LMF1, PPP1R26, SIGIRR, IRX5, RNPEPL1, ARFGAP1, PPP1R12C, SMPD4, SCAMP4, DVL3, SYVN1, ACAP3, RABEP2, OGFR, ENKD1, UBALD1, NEURL4, CAPN10,
SCRIB, PPAN-P2RY11, FBRS, TUT1, DRC4, SHC2, MEN1, SYMPK, DENND4B, SHARPIN, MXD4, USP20, PLXNB2, ARMC5, XRCC3, MAP1S, TBC1D9B, HGS, SF3A2, RHPN1, CNNM3, NPEPL1, PRR36, ABCA2, MAN2A2,
GIGYF1, ZNF646, PKD1, FBXL14, SCRN2, DHX34, MAZ, TECPR1, CLASRP, SPATA2L, RPUSD1, ABHD16B, C1orf159, GAK, TBKBP1, TSPAN15, ZC3H4, SPDEF, VAC14, HSF4, HDAC10, TLE2, ZBTB45, RARA, MED16,
TCEA2, FHIP2B, PIAS4, HDHD3, B4GALNT4, CPSF1, DNASE1L2, D2HGDH, ZNF710, ABCA3, HAGHL, BCL3, INO80E, NAA60, NFIC, HDAC7, PYCR1, KMT2B, CISH, ZNF358, SEPTIN9, GORASP1, NME3, CPTP, MAN2C1,
MYL5, MCRIP1, SLC33A2, TEAD3, MCRIP2, SLC49A3, ZNF783, DDAH2, TAB1, RABL6, NAXD, TLE5, PRSS22, WDR90, RNF44, FOXO6, CCDC97, AKT1, MIDN, NHERF2, PPIL2, PIDD1, DUSP8, INPP5E, AC005077.14
